Organism: Homo sapiens
Source: Harmonizome dataset GO Biological Process Annotations 2015
Set type: biological process

Genes (13):
DHH, DMRT1, FGF9, IGF1R, INSR, INSRR, MAP3K4, NR0B1, PTGDR, SF1, SIX4, SOX9, SRY

Gene set: male sex determination
The specification of male sex of an individual organism. (Gene Ontology, GO_0030238)
Link: http://amigo.geneontology.org/amigo/term/GO:0030238
